Organism: Schizosaccharomyces pombe
Source: PomBase single-locus phenotype annotations

Genes whose perturbation gives this phenotype (1):
- alg11 (GDP-Man:Man3GlcNAc2-PP-Dol alpha-1,2-mannosyltransferase Alg11): gmd3- (unknown, Not assayed or wild type, Substance quantification) PMID:11015724

Phenotype: decreased mannose level in glycoprotein glycan
A phenotype in which the glycan moiety of a glycoprotein contains a lower amount of mannose residues than normal. In wild-type cells, glycoprotein glycans contain mannose and galactose residues in a 1:1.2 ratio.
Identifier: FYPO:0004941
Synonyms: reduced mannose level in glycoprotein glycan
Parent terms: is a abnormal glycoprotein glycan structure
